GAD1 (Homo sapiens): relations recorded in curated interaction databases

GAD1 interacts with ABL1 (IntAct) [PMID 17474147]; AGTRAP (IntAct/BioGRID) [PMID 25416956, 26871637, 32296183]; AURKB (BioGRID) [PMID 31586073]; BASP1 (BioGRID) [PMID 23376695]; BLK (BioGRID) [PMID 33961781]; CALM1 (BioGRID) [PMID 15686475]; CALM2 (BioGRID) [PMID 15686475]; CALM3 (BioGRID) [PMID 15686475]; CIT (BioGRID) [PMID 31586073]; CMTM5 (IntAct/BioGRID) [PMID 21516116, 25416956, 26871637, 32296183]; DCAF6 (BioGRID) [PMID 36688959]; DDX39A (BioGRID) [PMID 32393512]; DNMT1 (BioGRID) [PMID 25476119]; FGFR1 (IntAct/BioGRID) [PMID 28514442, 33961781]; FYN (IntAct) [PMID 17474147]; GAD2 (BioGRID/HPRD) [PMID 7836456]; GRB2 (IntAct) [PMID 17474147]; HAAO (IntAct/BioGRID/HPRD) [PMID 16189514, 25416956, 31515488, 32296183]; JUN (IntAct) [PMID 20195357]; KRT31 (BioGRID) [PMID 26871637]; KRT40 (BioGRID) [PMID 26871637]; KRTAP3-2 (BioGRID) [PMID 26871637]; MAL2 (IntAct/BioGRID) [PMID 26871637, 32296183]; MBD2 (BioGRID) [PMID 25476119]; MYC (BIND) [PMID 12808131].
GAD1 interacts with NCK1 (IntAct) [PMID 17474147]; PPP2CA (HPRD) [PMID 15147202]; PPP2CB (HPRD) [PMID 15147202]; PRKACA (BioGRID) [PMID 15147202]; PRKCE (BioGRID/HPRD) [PMID 15147202]; PRNP (BioGRID) [PMID 11032878]; STK3 (IntAct/BioGRID) [PMID 25416956]; TET1 (BioGRID) [PMID 25476119]; TRIM23 (BioGRID) [PMID 26871637]; TRIP6 (BioGRID) [PMID 26871637].
GAD1 is affected by pyridoxal 5'-phosphate (IntAct) [PMID 14681455, 17384644, 20636380].
GAD1 is in a complex with GAD2 (IntAct) [PMID 14681455, 20636380].